# Activation of TRKA receptors

Organism: Rattus norvegicus
Source: Reactome, Enrichment Map gene sets
Note: members projected from human orthologs

Genes (2):
- Ngf (nerve growth factor)
- Ntrk1 (neurotrophic receptor tyrosine kinase 1)

Identifier: R-RNO-187015.1
